# mood disorder

Organism: Caenorhabditis elegans
Source: Alliance of Genome Resources disease annotations
Evidence codes: IEA electronic annotation

A cognitive disorder that involves a disturbance in mood as the predominant underlying feature.

Associated genes (6):
- acy-1 (adenylate cyclase): implicated via orthology, IEA based on ADCY9 (Hsa)
- D2023.4 (Thialysine N-epsilon-acetyltransferase): implicated via orthology, IEA based on SAT1 (Hsa)
- ntr-1 (G-protein coupled receptors family 1 profile domain-containing protein;Nematocin receptor 1): implicated via orthology, IEA based on AVPR1B (Hsa)
- ntr-2 (Nematocin receptor 2): implicated via orthology, IEA based on AVPR1B (Hsa)
- polg-1 (DNA-directed DNA polymerase): implicated via orthology, IEA based on Polg (Mmu)
- sex-1 (Steroid hormone receptor family member cnr14): marker via orthology, IEA based on RARA (Hsa)

Further genes annotated to more specific terms (227):
acr-3, acr-8, acy-2, akt-1, akt-2, algn-9, anc-1, arr-1, asp-1, asp-12, asp-15, asp-16, asp-17, asp-18, asp-3, asp-4, asp-5, asp-7, atp-5, bas-1, basl-1, bec-1, C03H5.4, C05C9.1, C06E8.5,
C55C3.1, cah-4, cah-6, cat-1, cat-2, cat-4, cdc-42, cdk-5, cdka-1, ced-9, cha-1, che-7, cho-1, clhm-1, cmd-1, cpx-1, crtc-1, ctl-1, ctl-2, ctl-3, cts-1, cyp-13A1, cyp-13A10, cyp-13A11, cyp-13A12,
cyp-13A2, cyp-13A3, cyp-13A4, cyp-13A5, cyp-13A6, cyp-13A7, cyp-13A8, cyp-13B1, cyp-13B2, cyp-14A1, cyp-14A2, cyp-14A3, cyp-14A4, cyp-14A5, cyp-23A1, cyp-33A1, cyp-33B1, cyp-33C1, cyp-33C11, cyp-33C12, cyp-33C2, cyp-33C3, cyp-33C4, cyp-33C5, cyp-33C6,
cyp-33C7, cyp-33C8, cyp-33C9, cyp-33D1, cyp-33D3, cyp-33E1, cyp-33E2, cyp-34A1, cyp-34A10, cyp-34A2, cyp-34A5, cyp-34A6, cyp-34A7, cyp-34A8, cyp-34A9, cyp-35A1, cyp-35A2, cyp-35A3, cyp-35A4, cyp-35A5, cyp-35B1, cyp-35B2, cyp-35B3, cyp-35C1, cyp-35D1,
cyp-36A1, dach-1, daf-18, daf-9, dat-1, dgk-3, dop-1, dop-2, dop-3, dpy-22, dyc-1, eat-5, eat-6, egl-10, elt-1, elt-2, ets-8, F01G10.10, F53A10.2, fkb-6, fkh-7, fox-1, fzo-1, gab-1, gar-3,
glr-1, gly-10, gpb-1, gpx-3, gpx-4, gpx-5, gsk-3, gta-1, hda-4, hpk-1, hsp-1, igcm-2, inx-1, inx-10, inx-11, inx-12, inx-13, inx-15, inx-16, inx-17, inx-18, inx-19, inx-2, inx-20, inx-3,
inx-5, inx-7, inx-8, inx-9, jac-1, jun-1, K02E10.7, kmo-1, kmo-2, lad-2, let-23, lgc-10, lgc-11, lgc-12, lgc-13, lgc-16, lgc-36, lgc-37, lgc-5, lim-4, lin-49, lip-1, mig-10, mod-5, morc-1,
mpk-1, mua-6, ncam-1, ndub-7, nduf-7, nlr-1, nmgp-1, nmr-2, npr-11, npr-12, npr-16, npr-17, npr-19, npr-24, npr-28, npr-32, npr-6, octr-1, pde-4, pdk-1, pgrn-1, psme-3, rsp-6, sad-1, seb-3,
ser-1, ser-2, ser-4, snn-1, sqv-7, srp-2, T02H6.11, T19C3.5, tbh-1, tbx-2, tdc-1, tent-5, tph-1, trak-1, ttx-3, ttx-7, unc-25, unc-38, unc-40, unc-43, unc-44, unc-49, unc-63, unc-7, unc-9,
xbp-1, Y57G11A.5

Identifier: DOID:3324
Synonyms: affective disorder; affective disorders; episodic mood disorder; mood disorders
Parent terms: is a cognitive disorder
Child terms with annotated genes: depressive disorder (201); bipolar disorder (45)
